Organism: Mus musculus
Source: Gene Ontology annotations
Aspect: cellular component
Evidence codes: IBA biological aspect of ancestor; IEA electronic annotation; ISO sequence orthology

Genes annotated directly (4):
- Bub1b: part of, IEA; ISO
- Bub3: part of, IBA; ISO
- Cdc20 (cell division cycle 20): part of, IEA; ISO
- Mad2l1: part of, IEA; ISO

GO term: mitotic checkpoint complex
A multiprotein complex that functions as a mitotic checkpoint inhibitor of the anaphase-promoting complex/cyclosome (APC/C). In budding yeast this complex consists of Mad2p, Mad3p, Bub3p and Cdc20p, and in mammalian cells it consists of MAD2, BUBR1, BUB3, and CDC20.
Identifier: GO:0033597
Synonyms: MCC
Parent terms: is a nuclear protein-containing complex
